# proline:sodium symporter activity

Organism: Mus musculus
Source: Gene Ontology annotations
Aspect: molecular function
Evidence codes: EXP inferred from experiment; IBA biological aspect of ancestor; IDA direct assay; IEA electronic annotation; ISO sequence orthology; ISS sequence or structural similarity

Enables the transfer of a solute or solutes from one side of a membrane to the other according to the reaction: proline(out) + Na+(out) = proline(in) + Na+(in).

Genes annotated directly (8):
- Slc38a1 (solute carrier family 38, member 1): enables, ISS; ISO; IEA
- Slc38a2 (solute carrier family 38, member 2): enables, ISS; ISO; IEA
- Slc38a4 (solute carrier family 38, member 4): enables, ISS; ISO
- Slc6a15 (solute carrier family 6 (neurotransmitter transporter), member 15): enables, EXP PMID:16185194; IDA PMID:17931606; IBA; ISO
- Slc6a17 (solute carrier family 6 (neurotransmitter transporter), member 17): enables, ISS
- Slc6a20a (solute carrier family 6 (neurotransmitter transporter), member 20A): enables, IDA PMID:33428810; IBA; ISO
- Slc6a20b (solute carrier family 6 (neurotransmitter transporter), member 20B): enables, IBA; ISO
- Slc6a7 (solute carrier family 6 (neurotransmitter transporter, L-proline), member 7): enables, ISS; IBA; ISO; IEA

Identifier: GO:0005298
Synonyms: sodium/proline symporter activity
Parent terms: is a amino acid:sodium symporter activity; is a organic acid:sodium symporter activity; is a carboxylic acid transmembrane transporter activity
